miR-285-3p/995-3p/998-3p
Drosophila melanogaster, TargetScan Fly 7.2

Method: predicted from conserved seed matches in 3' UTRs; 8mer sites are usually the strongest, then 7mer-m8 and 7mer-A1

Predicted targets whose best site is 7mer-a1 (23):
- chinmo (Chronologically inappropriate morphogenesis)
- CG43901 (uncharacterized protein)
- Kul (Kuzbanian-like)
- ct (cut)
- SLO2 (slowpoke 2)
- CalpB (Calpain-B)
- drn (doctor no)
- CG10570 (uncharacterized protein)
- nyo (nyobe)
- CG14073 (uncharacterized protein)
- Socs16D (Suppressor of Cytokine Signaling at 16D)
- kmr (kramer)
- CG2765 (uncharacterized protein)
- CG34354 (uncharacterized protein)
- CG43187 (uncharacterized protein)
- CG10747 (uncharacterized protein)
- Msp300 (Muscle-specific protein 300 kDa)
- if (inflated)
- kek6 (kekkon 6)
- dpr6 (defective proboscis extension response 6)
- Cbp53E (Calbindin 53E)
- dy (dusky)
- Hil (Hillarin)

Predicted targets whose best site is 7mer-m8 (56):
alka Ca-alpha1D CG10055 CG10948 CG1275 CG14042 CG14142 CG18585 CG33523 CG34190 CG34342 CG34355 CG42594 CG42724 CG43333 CG43739 CG45092 CG46244 CG46308 CG46313 CG46318 CG46385 CG7990 dao Dd
Der-2 Drak flz fus Hr4 Ir76a KP78a l(1)G0469 lov mbf1 mbl Mnn1 Mrtf nAChRbeta2 NaCP60E Nak Nrx-1 orb otk put qvr Rbp9 rhea rudhira Sap30
spn-E Ten-a THADA Vha100-2 woc wts

Predicted targets whose best site is 8mer (23):
- HDAC6 (Histone deacetylase 6)
- mlt (mulet)
- Ras85D (Ras oncogene at 85D)
- CG32647 (uncharacterized protein)
- ect (ectodermal)
- btsz (bitesize)
- zfh2 (Zn finger homeodomain 2)
- sna (snail)
- CG42741 (uncharacterized protein)
- CG8046 (uncharacterized protein)
- Rab3GAP1 (RAB3 GTPase activating protein subunit 1)
- Rbp (RIM-binding protein)
- neur (neuralized)
- pan (pangolin)
- Eip78C (Ecdysone-induced protein 78C)
- puf (puffyeye)
- Atf3 (Activating transcription factor 3)
- CG10874 (uncharacterized protein)
- CG10947 (uncharacterized protein)
- CG11658 (uncharacterized protein)
- CG15365 (uncharacterized protein)
- Octalpha2R (alpha2-adrenergic-like octopamine receptor)
- Axs (Abnormal X segregation)
